Organism: Danio rerio
Source: Gene Ontology annotations
Aspect: biological process
Evidence codes: IEA electronic annotation

Genes annotated directly (1):
- abca5 (ATP binding cassette subfamily A member 5): involved in, IEA

GO term: reverse cholesterol transport
The directed movement of peripheral cell cholesterol, cholest-5-en-3-beta-ol, towards the liver for catabolism.
Identifier: GO:0043691
Parent terms: is a cholesterol transport
